# 16195394-Table2

Organism: Homo sapiens
Source: Harmonizome dataset GeneSigDB Published Gene Signatures
Set type: PubMedID
Association: gene-PubMedID associations by PubMedID of publication reporting gene signature
Measurement: association by data aggregation

Genes (20):
- AAMDC (adipogenesis associated Mth938 domain containing)
- AKT1S1 (AKT1 substrate 1)
- ATF5 (activating transcription factor 5)
- CCR10 (C-C motif chemokine receptor 10)
- DUSP12 (dual specificity phosphatase 12)
- FCGR2B (Fc gamma receptor IIb)
- FGD2 (FYVE, RhoGEF and PH domain containing 2)
- GBP1 (guanylate binding protein 1)
- GBP2 (guanylate binding protein 2)
- GNAZ (G protein subunit alpha z)
- IFI16 (interferon gamma inducible protein 16)
- LCE1E (late cornified envelope 1E)
- LRRC23 (leucine rich repeat containing 23)
- MDM2 (MDM2 proto-oncogene)
- MTCH1 (mitochondrial carrier 1)
- RAB36 (RAB36, member RAS oncogene family)
- RAP1B (RAP1B, member of RAS oncogene family)
- RSF1 (remodeling and spacing factor 1)
- TUBG2 (tubulin gamma 2)
- USP5 (ubiquitin specific peptidase 5)

Study: PMID:16195394
Link: http://genesigdb.org/genesigdb/signaturedetail.jsp?signatureId=16195394-Table2
